Organism: Homo sapiens
Source: Human Reference Atlas ASCT+B tables
Organ: allen brain
References: Siletti, Kimberly et al. 2022. "Transcriptomic diversity of cell types across the adult human brain." bioRxiv. https://doi.org/10.1101/2022.10.12.511898; https://doi.org/10.1101/2022.10.12.511898

Gene markers (3):
- FER1L6-AS2 (FER1L6 antisense RNA 2)
- RP11-418J17.3
- RP11-60A8.1

Cell type: Amex_174, allen brain
Located in: gray matter of forebrain
